Set: intermediate stratum of r3BM
Species: Mus musculus (genes given as human orthologs)
Database: Harmonizome dataset Allen Brain Atlas Adult Mouse Brain Tissue Gene Expression Profiles
Set type: tissue
Association: gene-tissue associations by differential expression of gene across tissues
Measurement: gene expression by in situ hybridization

High expression (442):
SLC4A3, COX14, TMEM127, OSBPL5, SIPA1L2, CDH23, HECW1, ZNF384, SCG3, IL1RAPL2, PDGFRL, INA, SPP1, AMBN, VPS52, GLCCI1, NDUFB9, MRAP2, PCMTD1, SEMA3E, AP3S2, A1BG, PREPL, CARMIL2, FAM124B,
EFR3A, IRX2, RAB30, TSSK4, CCDC124, SUCLG1, RGS6, MGAT5, SUPT16H, ERMP1, HSD17B7, APBA1, CDAN1, FAM163A, NR1H4, ALOX5, UAP1, B3GAT3, PSMD14, LONP1, ROPN1L, COPG1, CISH, IQCJ, TXNL4A,
NEU2, C10orf88, EEF1D, COX7B, ELMO1, CLCA2, BAP1, CDH7, CA13, NAPB, TLL1, NAPG, PGGHG, FNDC10, SEC24A, ITGB5, GLS, KIF26B, WDTC1, ACRBP, COQ7, SPTLC3, CRTAC1, ZNF385B, DIP2C,
TTC9, OPTN, TAS2R7, CDK14, DLST, BECN1, TAGLN3, DTNB, GLRB, CNTNAP4, ABHD12, ST3GAL3, SLC22A23, CD72, EFR3B, RORC, TCF25, CAPNS1, IFNK, EMD, VSNL1, POU2AF3, TLE2, RTN2, CHCHD2,
MRPL43, COTL1, TMCC2, PHF20, ZCCHC17, SDCBP, UTRN, SPNS2, WEE1, CREBZF, CACNG1, GMPS, DMXL2, GRM8, PDE6C, ATP5MC1, GFOD1, RRAGB, ABHD6, ATP6V0A1, STK3, TSFM, VDAC1, FGFR1, AGR3,
FEZ2, PCNP, COX4I1, CDC42BPG, STAT6, HSP90AB1, TUBGCP6, PDZD7, PFDN4, PEBP1, CDR2L, C11orf87, DGUOK, SIRT4, CAPN1, NANOG, GASK1A, RAB6B, SEMA4C, PARG, RABAC1, DAPK3, MKKS, LPCAT1, MAP1B,
GOT2, NECAP1, GPHA2, ADAMTS2, WARS1, MAP1LC3B, ORAI1, TOM1L2, XDH, STXBP1, ZNF217, QPRT, VGF, CCNE1, AKAP8, DNAJC1, SACK1D, DNLZ, FAM78B, MRPL35, SNAP47, FHIP2A, KCNA2, DDT, SRGAP3,
MARK4, ZSCAN29, FGD5, CYP2S1, TBXAS1, ANXA5, SNX3, GALNTL5, TRIP11, ALLC, WDR74, NSUN4, NDUFA6, COL27A1, EIF2B3, FSTL1, MCRIP1, SPAST, PSMG2, STK39, OGDH, SNAP91, EIF4G3, USP48, KLHL34,
DNA2, ATP5PB, FBXO3, NRIP2, FNDC8, DGKQ, NDFIP1, PSMA1, CLEC4D, CHAF1A, ADAMDEC1, CA3, PAIP2, SNX14, VPS37A, MAGEB5, EMC9, BBS5, UNKL, NDUFS1, COPS3, RCHY1, MYOM3, HDX, RNF166,
RB1CC1, C1orf216, PAQR8, TOR1AIP2, EMC4, TMX2, ST3GAL1, MSANTD4, CAMK2G, IKBIP, ANXA4, ABCA7, ATP8A2, CCDC8, ATP8B1, RAMAC, MINDY1, YIF1A, DOCK5, HSPBP1, TATDN3, RBM27, OASL, PNPO, MNS1,
BCAS3, MAPK13, PGM3, CSNK1D, PEPD, CCDC89, ST6GAL2, SNPH, KRT16, RAB29, FUNDC2, ST6GALNAC4, LOC101928991, ACBD4, GABPB2, ANKRD35, PSMD5, RNF152, ARHGEF10L, MCM3, PDHB, DIXDC1, NAPSA, TLE5, DEPTOR,
WDR75, PLXNB3, SERAC1, NACC2, SRXN1, PDRG1, NDUFAF5, COQ5, UBE4A, PPP1R3A, ARL4C, ZNF665, PLD1, PFKFB2, SYNGR1, METTL21C, SIK3, PTGER2, ARMH4, CHRM2, PPP1R3F, CHRNE, MEPE, TAS2R46, HDAC4,
MRPS18A, ATAD3A, MAP4K4, HAPLN4, TFRC, FH, ABRAXAS2, PDCD2, ELAVL2, LDLRAP1, INSL6, SCN8A, PSMB7, LYNX1, GTPBP8, HEXIM1, HIF3A, EMILIN3, DUS2, CHAF1B, PTK6, AIG1, USP39, NEFH, MSS51,
NDST4, PAQR4, SLC25A17, THOC5, SLC39A7, PHYKPL, ILRUN, TONSL, MLLT11, ZDHHC12, BICD1, PPCS, OXR1, MRPS7, COX5A, MRPL10, LRP11, ABCF2, MSTO1, ACADM, KPNA1, SOWAHB, EVA1B, TRIM36, MIA3,
HGSNAT, KLHL42, PPP4R1, GFRAL, TFF3, NME5, DPP8, PRSS56, MTMR4, RAD51AP1, OXSR1, PLB1, OTOR, UBAP1, HMCES, CTHRC1, RAF1, CLOCK, PANX2, GGCT, KRT84, OR13C8, GNAT2, ORC3, HMGA1,
VSTM4, SLC2A6, ANKRD28, RNF41, ABRA, ZSWIM7, LTAP1, PDHA1, AK4, SLC24A2, DENND4B, LGMN, GPCPD1, GTF3A, METAP1, SLC36A4, LMOD2, FGF19, CUEDC2, BCKDHB, NINL, SEC16B, SLC5A1, CKAP5, HAPLN1,
PLEKHF2, PKNOX1, MRPL45, ACRV1, LAMA1, SPTSSB, ELP3, NRIP3, ATP6V1A, IFNA4, PCDHAC1, CHCHD1, TRMT112, NDUFA1, HOXA4, ABCA5, PHB2, AK1, RPL4, TNN, OR2T8, CCDC39, RAD50, IL11RA, ATMIN,
TBX15, C6orf15, SMTNL2, HSPA9, CABP7, TBC1D2B, ATP6V0E2, PDE7A, TMEM165, NOL7, ATP5MC3, SLCO2A1, WWP2, DPYSL4, SNRPD2, GCNT2, RNF224

Low expression (336):
KCNK5, PCK1, SIX6, SH3TC2, GDPGP1, BMP2K, LYG2, SIRPA, PCK2, PRSS46P, DRP2, TAS2R31, DNAAF19, ANG, CENPK, CALB1, DLC1, RBPMS, CCDC175, HERC6, GKN2, FOXC1, CCDC73, MTARC2, PTER,
PCDHGA12, ATF7IP2, COL4A1, GKN1, ASIC2, DNAH10, DNAH5, SRA1, PRELID2, BAG4, TTC36, SCUBE2, NPM3, TMOD4, GNAI1, PWWP3B, ZDHHC2, TMEM263, EQTN, APOA1, CAPG, CCK, LOC101928761, SENP1, ASTN2,
PGM5, CREB3L4, CACNA1G, LTBR, PCDHGA9, TERF2, MPP2, RIPOR2, LIN54, GRXCR1, DPYD, SOX14, HNRNPA2B1, IKZF4, FADS2, PCGF5, SYT10, BSND, SEPTIN12, SELENBP1, TICAM1, CELF3, KCNK4, AJAP1, PP2D1,
LOC152586, PRKCG, NNMT, HRH3, MAP3K14, ORAI3, TRIM45, POLR1F, ASRGL1, PTCHD3, RTN4RL2, CNBP, MROH9, NR2F2, SAXO2, TRAPPC6A, ATP4B, RCAN1, TRAM1, TTC28, KIRREL3, MST1R, ZMAT1, ID4, STKLD1,
SPATA25, SERPINB9, SCUBE1, MFAP5, MCOLN2, TNFRSF1A, RS1, PLXNB2, ADAM12, GDA, TTPAL, ANKRD45, DOT1L, MTHFS, CEL, PFKFB4, KCTD13, HK2, PTPRK, ABCA8, ICAM5, TINAGL1, OPN1SW, XKR4, MAP10,
OOSP2, TAC1, AMOTL2, THBS2, AFAP1, CXCR3, TNFRSF18, CRYGB, CEP57L1, HK3, PLPP5, S100A13, TOM1L1, PCDHA7, INPP5D, MMD2, SLC28A1, PEX7, CDK5, ETS2, CPED1, DHRS7B, LAMC2, PCDH20, MRAS,
FXN, GALNT13, KCNIP2, WNK4, B9D1, DAB2, TDRD6, PRKAA2, SAXO6, CCDC181, NOC4L, MAN1A1, SHROOM4, GAS7, ACSS1, LCP2, PLEKHH2, CAMK1, ATXN1, HPD, MTX1, GINS3, HEY2, TMEM212, CNPPD1,
KCNU1, SPZ1, TREX2, IFT57, DNAAF3, THOC1, CNTN5, GPD2, TOMM40, GALNT18, CEP295NL, SAMD14, LAMC1, CCDC122, SPHKAP, TNIK, OAS3, PXDN, PKD2, DRC5, AP4S1, TTC16, CLDN19, KRTCAP3, SLC44A5,
KLHL6, TMEM8B, MAN2A2, PDE8B, ERLIN2, CDC40, H2AC25, CSN3, ZMYND10, PPP1R17, MMP28, SLC4A5, FRMD6, MMD, CTNNB1, IL5RA, RAMP3, MSN, ADGRA1, TSLIG3A, ZDHHC17, RBM22, SULT2B1, MCUB, ZPBP,
OR5AR1, PRRG1, SLCO2B1, ITGBL1, LHX2, RCCD1, ZP2, ALPK1, ECHDC2, SORCS2, RAB3C, CA12, GPR137C, OR52J3, PRDM6, WDR27, GZMA, CD177, MMP16, TRRAP, COX18, LINGO3, NR2F1, SCGB1A1, NADK2,
PEX11G, CBFB, LRRC8B, CBLN1, TMEM42, EPC2, IFT172, EYA1, TMEM38A, LEPR, SIX2, VWA5B1, GALR3, FRS2, SHISAL1, RBM34, SMO, CA7, INF2, BDH2, SYNGAP1, TMEM213, RPTN, CYP2C8, ADGRL3,
PTH, TMEM221, ZNF608, PLCB1, GPRASP1, MERTK, FNDC3A, TEKT3, TP53I11, MMP10, PIK3R6, MNMIP1, IGFBP7, CDIN1, SLC30A2, GLOD4, ZNF335, ELMO2, TBCCD1, RYBP, ZGPAT, RAPGEFL1, RARRES1, CACNG3, PCDHA13,
MS4A2, ASIC4, MET, GBGT1, GNAI2, POR, FYRD1, SYCP2, HEMGN, LGALS4, CEP57, LIMD2, LYPD6, ITM2C, SPATA46, KLC3, IER5L, EXOC3L4, GORASP1, TBC1D22B, SH2D6, TMEM63C, STAG3, DTX3, CCDC57,
FKBP5, BCAR3, ZC3H3, SLC26A9, TMEM202, PDE11A, KDM8, SCUBE3, NNAT, DPEP1, SKA1
